GO term: oxidoreductase activity, acting on the CH-CH group of donors, NAD or NADP as acceptor
Species: Arabidopsis thaliana
Database: Gene Ontology annotations
Description: Catalysis of an oxidation-reduction (redox) reaction in which a CH-CH group acts as a hydrogen or electron donor and reduces NAD or NADP.
Identifier: GO:0016628
Parent terms: is a oxidoreductase activity, acting on the CH-CH group of donors
Child terms with annotated genes: Delta24(24-1) sterol reductase activity (1); prephenate dehydrogenase (NADP+) activity (2); 2,4-dienoyl-CoA reductase (NADPH) activity (3); prephenate dehydrogenase (NAD+) activity (2); 12-oxophytodienoate reductase activity (5); protochlorophyllide reductase activity (3); enoyl-[acyl-carrier-protein] reductase [NAD(P)H] activity (2); dihydropyrimidine dehydrogenase (NADP+) activity (1); 2-alkenal reductase [NAD(P)H] activity (11); 3,8-divinyl protochlorophyllide a 8-vinyl-reductase (NADPH) activity (1); anthocyanidin reductase activity (1); arogenate dehydrogenase [NAD(P)+] activity (2); enone reductase activity (4); 7-dehydrocholesterol reductase activity (1); Delta14-sterol reductase activity (1); Delta24-sterol reductase activity (1); geranylgeranyl diphosphate reductase activity (1); acrolein reductase activity (1); very-long-chain enoyl-CoA reductase activity (1); RNA dihydrouridine synthase activity (5); polyprenal reductase activity (2)
Aspect: molecular function
Evidence codes: IBA biological aspect of ancestor; IEA electronic annotation; ISS sequence or structural similarity

Genes annotated directly (3):
- SDRB (short-chain dehydrogenase-reductase B): enables, IBA
- AT2G07640 (NAD(P)-binding Rossmann-fold superfamily protein): enables, IBA
- MS2: enables, ISS PMID:9351246

Genes annotated directly: enables, IEA (19):
AT5G16980 AT5G16960 AT1G26320 AT5G37940 AT5G37960 AER AT3G59845 AT5G37980 AT1G65560 AT1G15710 AT5G38000 AOR AT5G34930 DWF5 AT5G17000 AT3G03080 FK AT1G74470 AT5G16990

Further genes annotated to more specific terms (26):
AT1G06620, AT1G09400, AT1G36580, AT1G72590, AT2G16530, AT3G45770, AT3G49640, AT3G63510, AT4G38890, AT5G47970, AT5G58750, AT5G67220, BAN, CER10, DET2, DWF1, MOD1, OPR1, OPR2, OPR3, PCB2, POR C, PORA, PORB, PYD1,
VEP1
